Organism: Homo sapiens
Source: Human Phenotype Ontology gene annotations

Genes with this phenotype in their diseases (18):
- ATP13A2 (ATPase cation transporting 13A2): autosomal recessive spastic paraplegia type 78 (OMIM:617225, 3/5)
- CLTCL1 (clathrin heavy chain like 1): Congenital insensitivity to pain with severe intellectual disability (ORPHA:453510, frequent)
- COX18 (cytochrome c oxidase assembly factor COX18): Charcot-Marie-tooth disease axonal type 2MM (OMIM:621488, 4/4)
- DDHD1 (DDHD domain containing 1): Autosomal recessive spastic paraplegia type 28 (ORPHA:101008, frequent)
- GALC (galactosylceramidase): Late-infantile/juvenile Krabbe disease (ORPHA:206443, occasional); Adult Krabbe disease (ORPHA:206448, occasional)
- GDAP1 (ganglioside induced differentiation associated protein 1): Autosomal recessive Charcot-Marie-Tooth disease with hoarseness (ORPHA:101097, very frequent)
- HK1 (hexokinase 1): Charcot-Marie-Tooth disease type 4G (ORPHA:99953, frequent)
- KRT1 (keratin 1): Epidermolytic palmoplantar keratoderma (ORPHA:2199, occasional)
- KRT16 (keratin 16): Epidermolytic palmoplantar keratoderma (ORPHA:2199, occasional)
- KRT9 (keratin 9): Epidermolytic palmoplantar keratoderma (ORPHA:2199, occasional)
- MORC2 (MORC family CW-type zinc finger 2): Autosomal dominant Charcot-Marie-Tooth disease type 2Z (ORPHA:466768, frequent)
- NARS1 (asparaginyl-tRNA synthetase 1): neurodevelopmental disorder with microcephaly, impaired language, and gait abnormalities (OMIM:619091, 5/12); neurodevelopmental disorder with microcephaly, impaired language, epilepsy, and gait abnormalities (OMIM:619092, 2/4)
- PLEKHG4 (pleckstrin homology and RhoGEF domain containing G4): Spinocerebellar ataxia type 4 (ORPHA:98765, very frequent)
- PMP22 (peripheral myelin protein 22): Charcot-Marie-Tooth disease type 1E (ORPHA:90658, frequent)
- RNF170 (ring finger protein 170): spastic paraplegia 85, autosomal recessive (OMIM:619686, 1/9)
- SACS (sacsin molecular chaperone): Autosomal recessive spastic ataxia of Charlevoix-Saguenay (ORPHA:98, occasional)
- VCP (valosin containing protein): Autosomal dominant Charcot-Marie-Tooth disease type 2Y (ORPHA:435387, frequent)
- VWA1 (von Willebrand factor A domain containing 1): neuronopathy, distal hereditary motor, autosomal recessive 7 (OMIM:619216, 3/15)

Genes in whose patients this phenotype was looked for and not seen (2):
- HSPB8 (heat shock protein family B (small) member 8): myopathy, myofibrillar, 13, with rimmed vacuoles (OMIM:621078, 0/3)
- SCN9A (sodium voltage-gated channel alpha subunit 9): channelopathy-associated congenital insensitivity to pain, autosomal recessive (OMIM:243000, 0/9)

Further genes annotated to more specific terms (22):
- ADA2 (adenosine deaminase 2)
- ARHGAP19 (Rho GTPase activating protein 19)
- ATL1 (atlastin GTPase 1)
- ATL3 (atlastin GTPase 3)
- ATXN1 (ataxin 1)
- BAG3 (BAG cochaperone 3)
- BSCL2 (BSCL2 lipid droplet biogenesis associated, seipin)
- DCAF8 (DDB1 and CUL4 associated factor 8)
- DHH (desert hedgehog signaling molecule)
- FDXR (ferredoxin reductase)
- HARS1 (histidyl-tRNA synthetase 1)
- KLHL9 (kelch like family member 9)
- MPV17 (mitochondrial inner membrane protein MPV17)
- MTRFR (mitochondrial translation release factor in rescue)
- NDRG1 (N-myc downstream regulated 1)
- PNPT1 (polyribonucleotide nucleotidyltransferase 1)
- POLG (DNA polymerase gamma, catalytic subunit)
- RAB7A (RAB7A, member RAS oncogene family)
- SETX (senataxin)
- SPTLC1 (serine palmitoyltransferase long chain base subunit 1)
- SPTLC2 (serine palmitoyltransferase long chain base subunit 2)
- TWNK (twinkle mtDNA helicase)

Phenotype: Impaired tactile sensation
A reduced sense of touch (tactile sensation). This is usually tested with a wisp of cotton or a fine camel's hair brush, by asking patients to say 'now' each time they feel the stimulus.
Identifier: HP:0010830
Synonyms: Abnormal thigmesthesia; Impaired touch sensation; Loss of tactile sensation
Parent terms: is a Hypoesthesia
Child terms with annotated genes: Impaired distal tactile sensation (26)
